Organism: Mus musculus
Source: Alliance of Genome Resources disease annotations
Evidence codes: IEA electronic annotation

Associated genes (48):
- Abo (ABO, alpha 1-3-N-acetylgalactosaminyltransferase and alpha 1-3-galactosyltransferase): implicated via orthology, IEA based on ABO (Hsa)
- Ada (adenosine deaminase): marker via orthology, IEA based on ADA (Hsa)
- Bdnf (brain derived neurotrophic factor): marker via orthology, IEA based on BDNF (Hsa)
- C3 (complement component 3): marker via orthology, IEA based on C3 (Hsa)
- Ccl19 (C-C motif chemokine ligand 19): marker via orthology, IEA based on CCL19 (Hsa)
- Ccl5 (C-C motif chemokine ligand 5): marker via orthology, IEA based on CCL5 (Hsa)
- Ccr5 (C-C motif chemokine receptor 5): marker via orthology, IEA based on CCR5 (Hsa) | implicated via orthology, IEA based on CCR5 (Hsa)
- Ccr7 (C-C motif chemokine receptor 7): marker via orthology, IEA based on CCR7 (Hsa)
- Cftr (CF transmembrane conductance regulator): implicated via orthology, IEA based on CFTR (Hsa)
- Chi3l1 (chitinase 3 like 1): marker via orthology, IEA based on CHI3L1 (Hsa)
- Crp (C-reactive protein, pentraxin-related): marker via orthology, IEA based on CRP (Hsa)
- Cxcl10 (C-X-C motif chemokine ligand 10): marker via orthology, IEA based on CXCL10 (Hsa)
- Cxcl11 (chemokine (C-X-C motif) ligand 11): marker via orthology, IEA based on CXCL11 (Hsa)
- Cxcl5 (C-X-C motif chemokine ligand 5): marker via orthology, IEA based on CXCL5 (Hsa)
- Cxcl9 (C-X-C motif chemokine ligand 9): marker via orthology, IEA based on CXCL9 (Hsa)
- Cxcr3 (C-X-C motif chemokine receptor 3): marker via orthology, IEA based on CXCR3 (Hsa)
- Cyba (cytochrome b-245, alpha polypeptide): implicated via orthology, IEA based on CYBA (Hsa)
- Defb1 (defensin beta 1): marker via orthology, IEA based on DEFB1 (Hsa)
- Defb3 (defensin beta 3): marker via orthology, IEA based on DEFB4A (Hsa)
- Defb4 (defensin beta 4): marker via orthology, IEA based on DEFB4A (Hsa)
- Defb5 (defensin beta 5): marker via orthology, IEA based on DEFB4A (Hsa)
- Defb6 (defensin beta 6): marker via orthology, IEA based on DEFB4A (Hsa)
- Defb7 (defensin beta 7): marker via orthology, IEA based on DEFB4A (Hsa)
- Defb8 (defensin beta 8): marker via orthology, IEA based on DEFB4A (Hsa)
- Egr1 (early growth response 1): marker via orthology, IEA based on EGR1 (Hsa)
- Gc (vitamin D binding protein): marker via orthology, IEA based on GC (Hsa)
- H2-Eb1 (histocompatibility 2, class II antigen E beta): implicated via orthology, IEA based on HLA-DRB1 (Hsa)
- H2-Eb2 (histocompatibility 2, class II antigen E beta2): implicated via orthology, IEA based on HLA-DRB1 (Hsa)
- Hmox1 (heme oxygenase 1): marker via orthology, IEA based on HMOX1 (Hsa)
- Il15 (interleukin 15): marker via orthology, IEA based on IL15 (Hsa)
- Il18 (interleukin 18): marker via orthology, IEA based on IL18 (Hsa)
- Il18r1 (interleukin 18 receptor 1): marker via orthology, IEA based on IL18R1 (Hsa)
- Il1rn (interleukin 1 receptor antagonist): marker via orthology, IEA based on IL1RN (Hsa)
- Lta (lymphotoxin A): implicated via orthology, IEA based on LTA (Hsa)
- Muc1 (mucin 1, transmembrane): marker via orthology, IEA based on MUC1 (Hsa)
- Ngf (nerve growth factor): marker via orthology, IEA based on NGF (Hsa)
- Nod2 (nucleotide-binding oligomerization domain containing 2): implicated via orthology, IEA based on NOD2 (Hsa)
- Nos2 (nitric oxide synthase 2, inducible): marker via orthology, IEA based on NOS2 (Hsa)
- Nr3c1 (nuclear receptor subfamily 3, group C, member 1): marker via orthology, IEA based on NR3C1 (Hsa)
- Ntf3 (neurotrophin 3): marker via orthology, IEA based on NTF3 (Hsa)
- Ntrk1 (neurotrophic tyrosine kinase, receptor, type 1): marker via orthology, IEA based on NTRK1 (Hsa)
- Sftpa1 (surfactant associated protein A1): marker via orthology, IEA based on SFTPA1 (Hsa)
- Tgfb1 (transforming growth factor, beta 1): implicated via orthology, IEA based on TGFB1 (Hsa)
- Tlr2 (toll-like receptor 2): marker via orthology, IEA based on TLR2 (Hsa)
- Tnc (tenascin C): marker via orthology, IEA based on TNC (Hsa)
- Tnf (tumor necrosis factor): implicated via orthology, IEA based on TNF (Hsa)
- Tnfrsf1b (tumor necrosis factor receptor superfamily, member 1b): marker via orthology, IEA based on TNFRSF1B (Hsa)
- Vip (vasoactive intestinal polypeptide): implicated via orthology, IEA based on VIP (Hsa)

Disease: pulmonary sarcoidosis
A sarcoidosis that is characterized by noncaseating granulomatous infiltration of the lungs and supporting lymph nodes, bilateral hilar adenopathy, and pulmonary issues, has symptom shortness of breath, fatigue, wheezing, and chronic cough, and develops_from a type IV hypersensitivity reaction.
Identifier: DOID:13406
Synonyms: lung sarcoidosis
Parent terms: is a sarcoidosis; is a interstitial lung disease
